# NCIH2126 LUNG

Organism: Homo sapiens
Source: Enrichr library Cancer Cell Line Encyclopedia
Set type: genes highly expressed in a cancer cell line relative to other lines
Resource: https://portals.broadinstitute.org/ccle/home

Genes (190):
GPR153, PRKAB1, ALDH3B1, RFPL3S, UPK3A, MXRA5, CITED4, LINC00319, PP14571, FGB, MAFK, CCN5, CCL22, LOC100505562, FLVCR2, ELAPOR1, ZNF341, LOC100272228, YIF1A, GCNT3, LOC100130502, MINAR1, FNDC3A, HGSNAT, NAA11,
P2RY6, SMOC1, TRIM17, OSR1, TMEM139, CNTNAP4, PEX11A, KLK5, GSEC, TDRD9, TFF1, TRIM31, STEAP4, ZNF710, TDRD5, PWWP3B, SLURP1, TTLL13, LBP, VIPR2, CDNF, PIP, BPIFB1, PPT1, LOC100144604,
FZD10-AS1, INSL4, EFCAB14, LMTK3, FAM174B, BDKRB2, PLAAT2, GRAMD2A, MUC5B, RORC, TMPRSS13, B3GNT7, CATSPERB, LCN12, FGG, TMEM178A, CAPN8, SLC15A1, KRT83, PTGES, KCNK15, SMOX, AMDHD1, SERHL2, CPM,
PISD, PKD1L2, CNNM4, CNNM1, DSCAM-AS1, ACOT4, NCCRP1, PSG4, CDYL2, EML2, FZD10, ATP6V1B1, LYPD3, CES4A, SPRYD3, CSNK1E, CPNE4, CEACAM5, NR4A2, PTP4A1, HFE, GPRIN2, LOC100505592, PDE4D, TSKU,
S100A9, ZG16, CRIPAK, BPIFB4, SLC45A4, ARSA, CDH5, ESX1, BDKRB1, LOC100506418, CPAMD8, TTYH1, SMPDL3B, VSTM2L, LYNX1, SLC1A6, BPIFA2, HOXC11, SLC17A7, RND1, DMRTC2, TNNI3, TMEM61, LINC01554, DIO2,
SPIRE2, MUC16, PRTG, SIK1, CYP1B1-AS1, LOC728730, ADCY5, CACNB2, MAPK4, PTPRH, TH, LGSN, CCSER1, PPFIA3, KLHDC1, GUCY1B2, BCAS1, SHISA6, CD14, PSG3, COG6, FBXO24, CGA, C2CD4A, LSMEM1,
FURIN, PRSS27, GOLGA5, HAL, CASP9, BASP1-AS1, MUC5AC, NRAD1, PKHD1, CCNJL, HMGB3, URB1, XK, KRT4, MYH16, FRY-AS1, CD300LD-AS1, CREG2, SLC52A1, DNASE1, PSCA, FGA, CCDC17, ARHGEF38, TYMP,
EXD3, TMEM53, FFAR4, LOC100507186, RHOV, LYG1, SNX27, SYCE3, SYT5, LOC100506080, KLK8, MSMB, C1QTNF6, IGFL1, LOC100505989
